Structure: adventitia of sinovaginal bulb
Species: Mus musculus
Database: Alliance of Genome Resources curated wild-type expression
Description: The adventitia of sinovaginal bulb (syn: adventitia of lower vagina) (TS:24-TS:27) is the outer layer of the sinovaginal bulb.
Identifier: EMAPA:29939
Parent terms: part of sinovaginal bulb; part of adventitia of vagina
Aspect: anatomical structure

Genes expressed here (3):
- Dnmt3b (DNA methyltransferase 3B): (TS25, RNA in situ) PMID:23920106
- Mbd4 (methyl-CpG binding domain protein 4): (TS25, RNA in situ) PMID:23920106
- Pms2 (PMS1 homolog2, mismatch repair system component): (TS25, RNA in situ) PMID:23920106
